DAPRODUSTAT
Homo sapiens, DGIdb

Targets (5):
- EGLN1 (egl-9 family hypoxia inducible factor 1): inhibitor; ChEMBL
- EGLN2 (egl-9 family hypoxia inducible factor 2): inhibitor; ChEMBL
- EGLN3 (egl-9 family hypoxia inducible factor 3): inhibitor; ChEMBL
- P4HTM (prolyl 4-hydroxylase, transmembrane): inhibitor; ChEMBL
- RAB4B-EGLN2 (RAB4B-EGLN2 readthrough (NMD candidate)): TTD
